GO term: ventral midline development
Species: Homo sapiens
Database: Gene Ontology annotations
Description: The process whose specific outcome is the progression of the ventral midline over time, from its formation to the mature structure. In protostomes (such as insects, snails and worms) as well as deuterostomes (vertebrates), the midline is an embryonic region that functions in patterning of the adjacent nervous tissue. The ventral midline in insects is a cell population extending along the ventral surface of the embryo and is the region from which cells detach to form the ventrally located nerve cords. In vertebrates, the midline is originally located dorsally. During development, it folds inwards and becomes the ventral part of the dorsally located neural tube and is then called the ventral midline, or floor plate.
Identifier: GO:0007418
Parent terms: is a animal gross anatomical part developmental process; part of central nervous system development
Child terms with annotated genes: ventral midline determination (1); floor plate formation (1)
Aspect: biological process
Evidence codes: ISS sequence or structural similarity; TAS traceable author statement

Genes annotated directly (2):
- GLI2 (GLI family zinc finger 2): involved in, ISS
- SHH (sonic hedgehog signaling molecule): involved in, TAS PMID:11001584; TAS PMID:8896572

Further genes annotated to more specific terms (1):
- SMO (smoothened, frizzled class receptor)
